GO term: lateral mesoderm development
Species: Canis lupus familiaris
Database: Gene Ontology annotations
Description: The process whose specific outcome is the progression of the lateral mesoderm over time, from its formation to the mature structure.
Identifier: GO:0048368
Synonyms: lateral plate mesoderm development
Parent terms: is a mesoderm development; is a mesenchyme development
Child terms with annotated genes: determination of left/right asymmetry in lateral mesoderm (3); lateral mesoderm morphogenesis (1)
Aspect: biological process
Evidence codes: IEA electronic annotation

Genes annotated directly (1):
- MESP1 (mesoderm posterior bHLH transcription factor 1): involved in, IEA

Further genes annotated to more specific terms (4):
CITED2, DAND5, SMO, TAF10
